Organism: Homo sapiens
Source: miEAA, miRPathDB GO Biological process mature

microRNAs (78):
hsa-miR-1-3p, hsa-miR-101-3p, hsa-miR-1179, hsa-miR-1181, hsa-miR-124-3p, hsa-miR-125a-5p, hsa-miR-125b-5p, hsa-miR-126-3p, hsa-miR-127-3p, hsa-miR-128-1-5p, hsa-miR-128-2-5p, hsa-miR-130a-3p, hsa-miR-132-3p, hsa-miR-133b, hsa-miR-135a-5p, hsa-miR-138-5p, hsa-miR-145-5p, hsa-miR-146a-5p, hsa-miR-148a-3p, hsa-miR-148b-3p, hsa-miR-153-3p, hsa-miR-181a-5p, hsa-miR-185-5p, hsa-miR-190a-3p, hsa-miR-198,
hsa-miR-199a-5p, hsa-miR-200a-3p, hsa-miR-200b-3p, hsa-miR-200c-3p, hsa-miR-203a-3p, hsa-miR-204-5p, hsa-miR-205-5p, hsa-miR-206, hsa-miR-21-5p, hsa-miR-214-3p, hsa-miR-218-5p, hsa-miR-22-3p, hsa-miR-222-3p, hsa-miR-223-3p, hsa-miR-224-5p, hsa-miR-27a-3p, hsa-miR-29a-3p, hsa-miR-29b-3p, hsa-miR-29c-3p, hsa-miR-30a-5p, hsa-miR-30c-5p, hsa-miR-31-5p, hsa-miR-3150a-3p, hsa-miR-328-5p, hsa-miR-33b-5p,
hsa-miR-34a-5p, hsa-miR-376c-3p, hsa-miR-378a-3p, hsa-miR-429, hsa-miR-4467, hsa-miR-448, hsa-miR-451a, hsa-miR-452-5p, hsa-miR-4667-5p, hsa-miR-4700-5p, hsa-miR-495-3p, hsa-miR-5011-5p, hsa-miR-519a-3p, hsa-miR-519b-3p, hsa-miR-519c-3p, hsa-miR-574-3p, hsa-miR-6074, hsa-miR-6132, hsa-miR-663a, hsa-miR-6763-5p, hsa-miR-6825-5p, hsa-miR-6836-5p, hsa-miR-6885-5p, hsa-miR-765, hsa-miR-8089,
hsa-miR-9-3p, hsa-miR-9-5p, hsa-miR-96-5p

microRNA set: neurogenesis
